Organism: Mus musculus
Source: Enrichr library Azimuth 2023
Set type: marker genes of a cell type
Resource: https://azimuth.hubmapconsortium.org/

Genes (9):
- Adgrl4 (adhesion G protein-coupled receptor L4)
- Bsg (basigin)
- Klf2 (Kruppel-like transcription factor 2 (lung))
- Ly6c1 (lymphocyte antigen 6 family member C1)
- Ly6a (lymphocyte antigen 6 family member A)
- Mecom (MDS1 and EVI1 complex locus)
- Pltp (phospholipid transfer protein)
- Slc2a1 (solute carrier family 2 (facilitated glucose transporter), member 1)
- Slco1a4 (solute carrier organic anion transporter family, member 1a4)

Gene list: Mouse Motor Cortex-subclass-Endothelial Cell
